# primary autosomal recessive microcephaly 5

Organism: Homo sapiens
Source: Alliance of Genome Resources disease annotations
Evidence codes: IAGP association of genotype and phenotype; IEA electronic annotation; IMP mutant phenotype

A primary autosomal recessive microcephaly that has material basis in homozygous or compound heterozygous mutation in the ASPM gene on chromosome 1q31.

Associated genes (1):
- ASPM (assembly factor for spindle microtubules): implicated, IAGP; IAGP PMID:19808985; IMP PMID:20823249; 1 more | implicated via orthology, IEA based on asp (Dme)

Identifier: DOID:0070280
Synonyms: MCPH5
Parent terms: is a autosomal recessive primary microcephaly
